microRNA set: neuron projection fasciculation (GO:0106030)
Species: Mus musculus
Database: miEAA, GO Annotations indirect mature

microRNAs (23):
- mmu-let-7b-5p
- mmu-miR-149-5p
- mmu-miR-181a-5p
- mmu-miR-27a-3p
- mmu-miR-27b-3p
- mmu-miR-297a-5p
- mmu-miR-30e-5p
- mmu-miR-329-3p
- mmu-miR-362-3p
- mmu-miR-425-5p
- mmu-miR-466d-5p
- mmu-miR-466f-3p
- mmu-miR-466i-3p
- mmu-miR-466i-5p
- mmu-miR-466k
- mmu-miR-466l-5p
- mmu-miR-466m-3p
- mmu-miR-466o-3p
- mmu-miR-541-5p
- mmu-miR-672-5p
- mmu-miR-673-5p
- mmu-miR-694
- mmu-miR-872-5p
